Benazepril Metabolism Pathway
Homo sapiens, SMPDB, Enrichment Map gene sets

Identifier: SMP0000591

Genes (1):
ACE
